PYGM (Homo sapiens): relations recorded in MSigDB transcription factor motif sets

PYGM has its expression controlled by AR; ESRRA; NR3C1; PAX4; PGR; REPIN1; RORA; ZIC3.